Organism: Caenorhabditis elegans
Source: WormEnrichr library Phenotypes WormBase 2018
Set type: genes associated with a phenotype

Genes (102):
tdc-1, delm-1, bas-1, unc-105, dat-1, gpa-17, gpa-16, trpa-2, egas-3, npr-3, E02H1.1, nlp-15, 21ur-14233, delm-2, ZK1010.t1, egl-4, gpa-6, unc-118, lev-8, K11G12.9, lov-1, del-4, flp-19, egl-36, npr-4,
flp-21, acr-11, npr-11, T19A6.1, lon-2, trpl-2, flp-6, gpa-13, acd-2, egl-44, acr-3, flp-16, ser-7, gpa-8, gpa-14, flp-18, snf-4, flp-11, egas-2, gpa-15, dnc-1, ser-4, ser-1, mod-5, flp-33,
ser-2, basl-1, nlp-17, del-1, snf-7, flp-28, flp-17, eat-16, snf-2, W07E11.1, acr-18, ins-16, nlp-12, trp-4, C15C8.6, egl-40, trp-1, egl-30, pmk-1, egl-13, nlp-14, flp-10, npr-1, egl-9, trp-2,
del-7, acr-21, apb-1, mod-1, sup-9, ocrl-1, gpa-11, ser-6, C15C8.8, ocr-3, acr-19, egl-2, C02D4.9, acr-2, dop-3, gpa-7, unc-29, snf-9, acr-10, gpc-1, ser-5, nlp-20, snf-11, gpa-4, daf-5,
acr-9, octr-1

Gene set: path curvature decreased WBPhenotype:0002337
